Alexia
Homo sapiens, DisGeNET, all sources

UMLS: C0002018
Class: Mental or Behavioral Dysfunction

Score 0.3 or more (1):
DNAAF4

Score 0.1 to 0.3 (8):
GRN MAPT PSEN1 VCP CHMP2B TREM2 TMEM106B C9orf72
